Organism: Homo sapiens
Source: miEAA, miRBase Seed family mature

microRNAs (1):
hsa-miR-155-5p

microRNA set: UAAUGCU
